muscle cell of abdominal 6 ventral oblique muscle 6
Drosophila melanogaster, FlyBase phenotype annotations (phenotypic class, or the anatomical structure affected)

Any muscle cell (FBbt:00005074) that is part of some abdominal 6 ventral oblique muscle 6 (FBbt:00058693).

Identifier: FBbt:00000887
Synonyms: A6 VO6 cell
Parent terms: is a muscle cell of ventral oblique muscle 6; is a abdominal 6 ventral oblique muscle cell; part of abdominal 6 ventral oblique muscle 6

Genes whose perturbation gives this phenotype (1):
- LanA (Laminin A): LanA<9-32> (embryonic stage) PMID:7781902
